Kynureninase (KYNU)
Therapeutic Target Database, preclinical target

Gene: KYNU
Synonyms: L-kynurenine hydrolase; KYNU
Class: Carbon-carbon bonds hydrolase
EC number: EC 3.7.1.3
Function: Catalyzes the cleavage of L-kynurenine (L-Kyn) and L-3- hydroxykynurenine (L-3OHKyn) into anthranilic acid (AA) and 3- hydroxyanthranilic acid (3-OHAA), respectively. Has a preference for the L-3-hydroxy form. Also has cysteine-conjugate-beta-lyase activity.

Drugs by highest clinical status
Preclinical: 2-Amino-4-[3-hydroxyphenyl]-4-hydroxybutanoic acid; S-(2-Aminophenyl)-L-cysteine S,S-dioxide
Investigative: 3-methoxydesaminokynurenine (inhibitor); 3-Hydroxyhippuric acid (inhibitor); 3-hydroxydesaminokynurenine (inhibitor); 3,6,9,12,15-Pentaoxaheptadecane (inhibitor)
